positive regulation of mitotic recombination (GO:0045951)
Homo sapiens, miEAA, GO Annotations indirect mature

microRNAs (3):
hsa-miR-17-5p, hsa-miR-770-5p, hsa-miR-1226-3p
